Organism: Homo sapiens
Source: Enrichr library GeDiPNet 2023
Set type: genes associated with a disease
Resource: http://gedipnet.bicnirrh.res.in/

Genes (56):
ADCY10, ARMC2, BRDT, BSCL2, CATSPER1, CATSPER2, CCDC39, CCDC40, CCNO, CFAP298, CFAP300, CFAP410, CFAP69, DNAAF1, DNAAF11, DNAAF19, DNAAF2, DNAAF3, DNAAF4, DNAAF5, DNAAF6, DNAH1, DNAH11, DNAH5, DNAI1,
DNAI2, DNAJB13, DNAL1, DRC1, DRC2, DRC4, GAS2L2, GBA2, GSTT1, HNF1B, HYDIN, LRRC56, MCIDAS, NME8, ODAD1, ODAD2, ODAD3, ODAD4, OFD1, PLAU, PMFBP1, RPGR, RSPH1, RSPH3, RSPH4A,
RSPH9, SPAG1, STK36, STRC, SUN5, ZMYND10

Set: Asthenozoospermia
